positive regulation of JNK cascade (GO:0046330)
Homo sapiens, miEAA, GO Annotations indirect mature

microRNAs (1189):
hsa-let-7a-2-3p hsa-let-7a-5p hsa-let-7b-5p hsa-let-7d-5p hsa-let-7e-5p hsa-let-7f-2-3p hsa-let-7g-3p hsa-let-7g-5p hsa-miR-1-3p hsa-miR-100-5p hsa-miR-101-3p hsa-miR-103a-2-5p hsa-miR-103a-3p hsa-miR-106a-3p hsa-miR-106a-5p hsa-miR-106b-5p hsa-miR-10a-5p hsa-miR-10b-5p hsa-miR-1179 hsa-miR-1182 hsa-miR-1183 hsa-miR-1185-1-3p hsa-miR-1185-2-3p hsa-miR-1193 hsa-miR-1199-3p
hsa-miR-1200 hsa-miR-1206 hsa-miR-1207-5p hsa-miR-122-3p hsa-miR-122-5p hsa-miR-1224-3p hsa-miR-1224-5p hsa-miR-1225-3p hsa-miR-1227-3p hsa-miR-1228-3p hsa-miR-1229-5p hsa-miR-1233-3p hsa-miR-1236-3p hsa-miR-1237-3p hsa-miR-1238-3p hsa-miR-124-3p hsa-miR-124-5p hsa-miR-1244 hsa-miR-1246 hsa-miR-1247-3p hsa-miR-1248 hsa-miR-1249-5p hsa-miR-1250-3p hsa-miR-1251-3p hsa-miR-1252-3p
hsa-miR-1253 hsa-miR-1255a hsa-miR-1255b-5p hsa-miR-1258 hsa-miR-125a-3p hsa-miR-125a-5p hsa-miR-125b-5p hsa-miR-1260b hsa-miR-1262 hsa-miR-1264 hsa-miR-1265 hsa-miR-1266-3p hsa-miR-1268a hsa-miR-1268b hsa-miR-127-5p hsa-miR-1272 hsa-miR-1273h-5p hsa-miR-1275 hsa-miR-1276 hsa-miR-1277-5p hsa-miR-128-3p hsa-miR-1281 hsa-miR-1285-3p hsa-miR-1289 hsa-miR-129-5p
hsa-miR-1290 hsa-miR-1291 hsa-miR-1292-3p hsa-miR-1293 hsa-miR-1294 hsa-miR-1295b-3p hsa-miR-1296-3p hsa-miR-1297 hsa-miR-1301-3p hsa-miR-1303 hsa-miR-1304-3p hsa-miR-1304-5p hsa-miR-1305 hsa-miR-1306-5p hsa-miR-1307-3p hsa-miR-130a-3p hsa-miR-130b-3p hsa-miR-130b-5p hsa-miR-1321 hsa-miR-1322 hsa-miR-133a-3p hsa-miR-133b hsa-miR-1343-5p hsa-miR-135a-5p hsa-miR-135b-3p
hsa-miR-135b-5p hsa-miR-136-3p hsa-miR-138-1-3p hsa-miR-138-5p hsa-miR-139-5p hsa-miR-141-3p hsa-miR-141-5p hsa-miR-142-3p hsa-miR-143-3p hsa-miR-143-5p hsa-miR-144-3p hsa-miR-144-5p hsa-miR-145-5p hsa-miR-1468-3p hsa-miR-146a-5p hsa-miR-146b-5p hsa-miR-147a hsa-miR-148a-3p hsa-miR-148b-3p hsa-miR-149-3p hsa-miR-149-5p hsa-miR-150-3p hsa-miR-150-5p hsa-miR-153-3p hsa-miR-153-5p
hsa-miR-1538 hsa-miR-155-5p hsa-miR-1587 hsa-miR-15a-3p hsa-miR-15a-5p hsa-miR-15b-3p hsa-miR-15b-5p hsa-miR-16-1-3p hsa-miR-16-2-3p hsa-miR-16-5p hsa-miR-17-3p hsa-miR-17-5p hsa-miR-181a-2-3p hsa-miR-181a-5p hsa-miR-181b-5p hsa-miR-181d-5p hsa-miR-1827 hsa-miR-183-3p hsa-miR-183-5p hsa-miR-185-5p hsa-miR-186-3p hsa-miR-186-5p hsa-miR-18a-3p hsa-miR-18a-5p hsa-miR-18b-5p
hsa-miR-1908-3p hsa-miR-1909-3p hsa-miR-190a-3p hsa-miR-191-3p hsa-miR-1910-3p hsa-miR-1911-3p hsa-miR-1913 hsa-miR-1915-3p hsa-miR-192-5p hsa-miR-193a-3p hsa-miR-193a-5p hsa-miR-193b-3p hsa-miR-193b-5p hsa-miR-194-3p hsa-miR-194-5p hsa-miR-195-3p hsa-miR-195-5p hsa-miR-196a-3p hsa-miR-196a-5p hsa-miR-196b-5p hsa-miR-197-3p hsa-miR-197-5p hsa-miR-1976 hsa-miR-198 hsa-miR-199a-5p
hsa-miR-19a-3p hsa-miR-19b-3p hsa-miR-200a-3p hsa-miR-200a-5p hsa-miR-200b-3p hsa-miR-200b-5p hsa-miR-200c-3p hsa-miR-200c-5p hsa-miR-202-5p hsa-miR-203a-3p hsa-miR-203b-3p hsa-miR-204-5p hsa-miR-205-3p hsa-miR-205-5p hsa-miR-2054 hsa-miR-208a-5p hsa-miR-208b-5p hsa-miR-20a-5p hsa-miR-20b-3p hsa-miR-20b-5p hsa-miR-21-5p hsa-miR-211-5p hsa-miR-2116-3p hsa-miR-212-5p hsa-miR-214-3p
hsa-miR-215-5p hsa-miR-216a-3p hsa-miR-216b-3p hsa-miR-218-5p hsa-miR-219a-1-3p hsa-miR-22-3p hsa-miR-221-3p hsa-miR-222-3p hsa-miR-223-3p hsa-miR-223-5p hsa-miR-224-3p hsa-miR-224-5p hsa-miR-2276-5p hsa-miR-2355-5p hsa-miR-2392 hsa-miR-23a-3p hsa-miR-23a-5p hsa-miR-23b-3p hsa-miR-23b-5p hsa-miR-24-3p hsa-miR-2467-3p hsa-miR-2467-5p hsa-miR-25-3p hsa-miR-2682-3p hsa-miR-2682-5p
hsa-miR-26a-1-3p hsa-miR-26a-5p hsa-miR-26b-5p hsa-miR-27a-3p hsa-miR-27b-3p hsa-miR-27b-5p hsa-miR-28-3p hsa-miR-28-5p hsa-miR-2861 hsa-miR-296-3p hsa-miR-297 hsa-miR-298 hsa-miR-29a-3p hsa-miR-29a-5p hsa-miR-29b-3p hsa-miR-29c-3p hsa-miR-301a-3p hsa-miR-301b-3p hsa-miR-302a-3p hsa-miR-302a-5p hsa-miR-302b-3p hsa-miR-302b-5p hsa-miR-302c-3p hsa-miR-302d-3p hsa-miR-302d-5p
hsa-miR-302e hsa-miR-302f hsa-miR-3064-5p hsa-miR-3065-3p hsa-miR-3074-5p hsa-miR-30a-5p hsa-miR-30b-3p hsa-miR-30b-5p hsa-miR-30c-1-3p hsa-miR-30c-2-3p hsa-miR-30c-5p hsa-miR-30d-5p hsa-miR-30e-5p hsa-miR-31-3p hsa-miR-3116 hsa-miR-3119 hsa-miR-3120-3p hsa-miR-3120-5p hsa-miR-3121-5p hsa-miR-3122 hsa-miR-3123 hsa-miR-3124-3p hsa-miR-3125 hsa-miR-3127-3p hsa-miR-3132
hsa-miR-3133 hsa-miR-3135b hsa-miR-3137 hsa-miR-3139 hsa-miR-3140-3p hsa-miR-3144-5p hsa-miR-3145-3p hsa-miR-3150a-3p hsa-miR-3150b-3p hsa-miR-3151-5p hsa-miR-3152-3p hsa-miR-3152-5p hsa-miR-3153 hsa-miR-3155a hsa-miR-3155b hsa-miR-3157-5p hsa-miR-3159 hsa-miR-3160-3p hsa-miR-3160-5p hsa-miR-3161 hsa-miR-3162-3p hsa-miR-3163 hsa-miR-3164 hsa-miR-3165 hsa-miR-3167
hsa-miR-3170 hsa-miR-3173-3p hsa-miR-3173-5p hsa-miR-3174 hsa-miR-3175 hsa-miR-3177-5p hsa-miR-3178 hsa-miR-3179 hsa-miR-3180 hsa-miR-3180-3p hsa-miR-3180-5p hsa-miR-3184-5p hsa-miR-3185 hsa-miR-3187-3p hsa-miR-3187-5p hsa-miR-3188 hsa-miR-3189-3p hsa-miR-3190-3p hsa-miR-3191-3p hsa-miR-3191-5p hsa-miR-3192-5p hsa-miR-3194-3p hsa-miR-3196 hsa-miR-32-5p hsa-miR-3202
hsa-miR-320a-3p hsa-miR-320b hsa-miR-320c hsa-miR-320e hsa-miR-324-3p hsa-miR-326 hsa-miR-328-3p hsa-miR-329-3p hsa-miR-330-5p hsa-miR-331-3p hsa-miR-331-5p hsa-miR-335-3p hsa-miR-335-5p hsa-miR-338-3p hsa-miR-338-5p hsa-miR-33a-3p hsa-miR-33a-5p hsa-miR-33b-5p hsa-miR-340-3p hsa-miR-342-3p hsa-miR-346 hsa-miR-34a-3p hsa-miR-34a-5p hsa-miR-34b-3p hsa-miR-34b-5p
hsa-miR-34c-3p hsa-miR-3606-5p hsa-miR-3609 hsa-miR-361-3p hsa-miR-3611 hsa-miR-3612 hsa-miR-3613-3p hsa-miR-3614-5p hsa-miR-3616-5p hsa-miR-3619-5p hsa-miR-362-3p hsa-miR-3620-3p hsa-miR-3620-5p hsa-miR-3622b-5p hsa-miR-363-3p hsa-miR-363-5p hsa-miR-3646 hsa-miR-3652 hsa-miR-3658 hsa-miR-3662 hsa-miR-3663-5p hsa-miR-3665 hsa-miR-3666 hsa-miR-3667-3p hsa-miR-3668
hsa-miR-367-3p hsa-miR-367-5p hsa-miR-3671 hsa-miR-3672 hsa-miR-3677-5p hsa-miR-3679-3p hsa-miR-3680-3p hsa-miR-3681-3p hsa-miR-3681-5p hsa-miR-3688-3p hsa-miR-3689a-3p hsa-miR-3689b-3p hsa-miR-3689c hsa-miR-3689d hsa-miR-3690 hsa-miR-3691-3p hsa-miR-3691-5p hsa-miR-370-3p hsa-miR-3714 hsa-miR-371a-5p hsa-miR-372-3p hsa-miR-373-3p hsa-miR-374a-5p hsa-miR-374b-3p hsa-miR-374b-5p
hsa-miR-374c-3p hsa-miR-375-3p hsa-miR-377-5p hsa-miR-378a-3p hsa-miR-378a-5p hsa-miR-382-3p hsa-miR-383-3p hsa-miR-383-5p hsa-miR-3907 hsa-miR-3908 hsa-miR-3911 hsa-miR-3913-5p hsa-miR-3915 hsa-miR-3916 hsa-miR-3919 hsa-miR-3921 hsa-miR-3922-5p hsa-miR-3924 hsa-miR-3927-3p hsa-miR-3928-5p hsa-miR-3929 hsa-miR-3934-5p hsa-miR-3937 hsa-miR-3940-3p hsa-miR-3940-5p
hsa-miR-3941 hsa-miR-3942-3p hsa-miR-3942-5p hsa-miR-3960 hsa-miR-3975 hsa-miR-3976 hsa-miR-410-3p hsa-miR-411-5p hsa-miR-412-3p hsa-miR-421 hsa-miR-423-3p hsa-miR-423-5p hsa-miR-424-3p hsa-miR-424-5p hsa-miR-425-3p hsa-miR-425-5p hsa-miR-4252 hsa-miR-4253 hsa-miR-4254 hsa-miR-4257 hsa-miR-4260 hsa-miR-4261 hsa-miR-4264 hsa-miR-4266 hsa-miR-4270
hsa-miR-4272 hsa-miR-4273 hsa-miR-4275 hsa-miR-4276 hsa-miR-4279 hsa-miR-4282 hsa-miR-4284 hsa-miR-4286 hsa-miR-4287 hsa-miR-4289 hsa-miR-429 hsa-miR-4290 hsa-miR-4291 hsa-miR-4292 hsa-miR-4295 hsa-miR-4297 hsa-miR-4302 hsa-miR-4305 hsa-miR-4306 hsa-miR-4311 hsa-miR-4316 hsa-miR-4320 hsa-miR-4324 hsa-miR-4325 hsa-miR-433-5p
hsa-miR-4421 hsa-miR-4423-3p hsa-miR-4423-5p hsa-miR-4424 hsa-miR-4430 hsa-miR-4433a-3p hsa-miR-4433b-3p hsa-miR-4434 hsa-miR-4435 hsa-miR-4436a hsa-miR-4438 hsa-miR-4441 hsa-miR-4443 hsa-miR-4446-3p hsa-miR-4447 hsa-miR-4448 hsa-miR-4451 hsa-miR-4452 hsa-miR-4455 hsa-miR-4456 hsa-miR-4460 hsa-miR-4465 hsa-miR-4467 hsa-miR-4469 hsa-miR-4472
hsa-miR-4475 hsa-miR-4476 hsa-miR-4477a hsa-miR-4477b hsa-miR-4478 hsa-miR-4480 hsa-miR-4483 hsa-miR-4484 hsa-miR-4485-5p hsa-miR-4486 hsa-miR-4487 hsa-miR-4492 hsa-miR-4493 hsa-miR-4495 hsa-miR-4498 hsa-miR-449c-5p hsa-miR-4505 hsa-miR-4507 hsa-miR-4509 hsa-miR-450a-1-3p hsa-miR-450a-2-3p hsa-miR-450b-5p hsa-miR-4510 hsa-miR-4511 hsa-miR-4514
hsa-miR-4516 hsa-miR-4517 hsa-miR-4519 hsa-miR-451b hsa-miR-452-3p hsa-miR-4524a-3p hsa-miR-4524a-5p hsa-miR-4524b-3p hsa-miR-4524b-5p hsa-miR-4525 hsa-miR-4530 hsa-miR-4533 hsa-miR-4537 hsa-miR-454-3p hsa-miR-454-5p hsa-miR-455-3p hsa-miR-455-5p hsa-miR-4632-3p hsa-miR-4635 hsa-miR-4638-5p hsa-miR-4639-3p hsa-miR-4643 hsa-miR-4644 hsa-miR-4645-3p hsa-miR-4645-5p
hsa-miR-4649-3p hsa-miR-4649-5p hsa-miR-4651 hsa-miR-4652-3p hsa-miR-4652-5p hsa-miR-4653-5p hsa-miR-4654 hsa-miR-4656 hsa-miR-4659a-3p hsa-miR-4659b-3p hsa-miR-466 hsa-miR-4661-3p hsa-miR-4662a-5p hsa-miR-4665-5p hsa-miR-4667-3p hsa-miR-4667-5p hsa-miR-4668-5p hsa-miR-4670-3p hsa-miR-4672 hsa-miR-4673 hsa-miR-4675 hsa-miR-4676-5p hsa-miR-4677-3p hsa-miR-4677-5p hsa-miR-4678
hsa-miR-4679 hsa-miR-4680-5p hsa-miR-4682 hsa-miR-4684-5p hsa-miR-4685-3p hsa-miR-4685-5p hsa-miR-4687-5p hsa-miR-4689 hsa-miR-4690-5p hsa-miR-4691-5p hsa-miR-4692 hsa-miR-4694-5p hsa-miR-4695-5p hsa-miR-4698 hsa-miR-4699-3p hsa-miR-4700-5p hsa-miR-4701-3p hsa-miR-4701-5p hsa-miR-4703-5p hsa-miR-4707-3p hsa-miR-4709-3p hsa-miR-4709-5p hsa-miR-4710 hsa-miR-4711-3p hsa-miR-4713-5p
hsa-miR-4716-5p hsa-miR-4717-5p hsa-miR-4721 hsa-miR-4722-3p hsa-miR-4722-5p hsa-miR-4723-5p hsa-miR-4724-5p hsa-miR-4726-3p hsa-miR-4727-3p hsa-miR-4728-5p hsa-miR-4729 hsa-miR-4731-5p hsa-miR-4732-3p hsa-miR-4733-3p hsa-miR-4735-3p hsa-miR-4736 hsa-miR-4739 hsa-miR-4741 hsa-miR-4742-5p hsa-miR-4743-3p hsa-miR-4744 hsa-miR-4745-3p hsa-miR-4747-5p hsa-miR-4753-3p hsa-miR-4753-5p
hsa-miR-4755-3p hsa-miR-4756-5p hsa-miR-4757-5p hsa-miR-4762-5p hsa-miR-4763-3p hsa-miR-4763-5p hsa-miR-4764-5p hsa-miR-4768-3p hsa-miR-4768-5p hsa-miR-4769-5p hsa-miR-4770 hsa-miR-4772-3p hsa-miR-4774-3p hsa-miR-4775 hsa-miR-4777-5p hsa-miR-4778-3p hsa-miR-4779 hsa-miR-4781-3p hsa-miR-4782-3p hsa-miR-4784 hsa-miR-4786-5p hsa-miR-4789-3p hsa-miR-4789-5p hsa-miR-4793-3p hsa-miR-4793-5p
hsa-miR-4795-5p hsa-miR-4796-3p hsa-miR-4796-5p hsa-miR-4797-3p hsa-miR-4798-5p hsa-miR-4803 hsa-miR-483-3p hsa-miR-483-5p hsa-miR-484 hsa-miR-485-3p hsa-miR-485-5p hsa-miR-486-3p hsa-miR-487b-3p hsa-miR-488-5p hsa-miR-490-3p hsa-miR-490-5p hsa-miR-491-5p hsa-miR-493-5p hsa-miR-494-3p hsa-miR-496 hsa-miR-497-5p hsa-miR-5000-3p hsa-miR-5000-5p hsa-miR-5001-3p hsa-miR-5001-5p
hsa-miR-5007-5p hsa-miR-5008-5p hsa-miR-500a-3p hsa-miR-500a-5p hsa-miR-501-3p hsa-miR-501-5p hsa-miR-5010-5p hsa-miR-5011-5p hsa-miR-502-3p hsa-miR-502-5p hsa-miR-503-5p hsa-miR-504-3p hsa-miR-504-5p hsa-miR-505-3p hsa-miR-507 hsa-miR-508-5p hsa-miR-5088-3p hsa-miR-5089-5p hsa-miR-509-3p hsa-miR-5093 hsa-miR-511-3p hsa-miR-512-3p hsa-miR-517a-3p hsa-miR-517c-3p hsa-miR-5186
hsa-miR-5189-5p hsa-miR-518a-5p hsa-miR-518d-5p hsa-miR-518e-5p hsa-miR-518f-5p hsa-miR-5191 hsa-miR-5192 hsa-miR-5193 hsa-miR-5196-3p hsa-miR-5196-5p hsa-miR-5197-3p hsa-miR-5197-5p hsa-miR-519a-3p hsa-miR-519a-5p hsa-miR-519b-3p hsa-miR-519b-5p hsa-miR-519c-3p hsa-miR-519c-5p hsa-miR-519d-3p hsa-miR-520a-3p hsa-miR-520a-5p hsa-miR-520b-3p hsa-miR-520c-3p hsa-miR-520c-5p hsa-miR-520d-3p
hsa-miR-520e-3p hsa-miR-520f-3p hsa-miR-520g-3p hsa-miR-520h hsa-miR-522-3p hsa-miR-522-5p hsa-miR-523-5p hsa-miR-525-5p hsa-miR-526a-5p hsa-miR-526b-3p hsa-miR-527 hsa-miR-532-3p hsa-miR-539-5p hsa-miR-541-3p hsa-miR-541-5p hsa-miR-542-3p hsa-miR-544b hsa-miR-545-3p hsa-miR-545-5p hsa-miR-548a-3p hsa-miR-548a-5p hsa-miR-548ab hsa-miR-548ad-3p hsa-miR-548ad-5p hsa-miR-548ae-3p
hsa-miR-548ae-5p hsa-miR-548ah-3p hsa-miR-548ah-5p hsa-miR-548aj-3p hsa-miR-548aj-5p hsa-miR-548ak hsa-miR-548am-3p hsa-miR-548am-5p hsa-miR-548an hsa-miR-548ao-5p hsa-miR-548ap-5p hsa-miR-548aq-3p hsa-miR-548aq-5p hsa-miR-548ar-3p hsa-miR-548ar-5p hsa-miR-548as-5p hsa-miR-548at-5p hsa-miR-548au-5p hsa-miR-548av-3p hsa-miR-548av-5p hsa-miR-548aw hsa-miR-548ax hsa-miR-548ay-5p hsa-miR-548az-3p hsa-miR-548b-5p
hsa-miR-548bb-5p hsa-miR-548c-3p hsa-miR-548c-5p hsa-miR-548d-5p hsa-miR-548e-3p hsa-miR-548e-5p hsa-miR-548f-3p hsa-miR-548f-5p hsa-miR-548g-5p hsa-miR-548h-5p hsa-miR-548i hsa-miR-548j-3p hsa-miR-548j-5p hsa-miR-548k hsa-miR-548l hsa-miR-548m hsa-miR-548o-5p hsa-miR-548p hsa-miR-548s hsa-miR-548u hsa-miR-548w hsa-miR-548x-3p hsa-miR-548x-5p hsa-miR-548y hsa-miR-549a-3p
hsa-miR-550a-3p hsa-miR-551b-5p hsa-miR-552-3p hsa-miR-557 hsa-miR-5571-5p hsa-miR-5572 hsa-miR-5579-5p hsa-miR-558 hsa-miR-5580-3p hsa-miR-5580-5p hsa-miR-5581-5p hsa-miR-5582-3p hsa-miR-5583-3p hsa-miR-5584-5p hsa-miR-5585-3p hsa-miR-5585-5p hsa-miR-5586-3p hsa-miR-5589-3p hsa-miR-5589-5p hsa-miR-559 hsa-miR-561-3p hsa-miR-561-5p hsa-miR-562 hsa-miR-564 hsa-miR-567
hsa-miR-5681b hsa-miR-5690 hsa-miR-5691 hsa-miR-5692a hsa-miR-5692b hsa-miR-5692c hsa-miR-5693 hsa-miR-5696 hsa-miR-5698 hsa-miR-5699-3p hsa-miR-5700 hsa-miR-5701 hsa-miR-5703 hsa-miR-5704 hsa-miR-571 hsa-miR-572 hsa-miR-573 hsa-miR-574-5p hsa-miR-575 hsa-miR-577 hsa-miR-578 hsa-miR-5787 hsa-miR-579-3p hsa-miR-580-5p hsa-miR-583
hsa-miR-584-5p hsa-miR-585-3p hsa-miR-586 hsa-miR-587 hsa-miR-588 hsa-miR-589-3p hsa-miR-590-3p hsa-miR-593-3p hsa-miR-595 hsa-miR-599 hsa-miR-603 hsa-miR-605-3p hsa-miR-605-5p hsa-miR-607 hsa-miR-6072 hsa-miR-6073 hsa-miR-6077 hsa-miR-6079 hsa-miR-608 hsa-miR-6081 hsa-miR-6083 hsa-miR-6086 hsa-miR-6088 hsa-miR-612 hsa-miR-6126
hsa-miR-6127 hsa-miR-6129 hsa-miR-6130 hsa-miR-6131 hsa-miR-6133 hsa-miR-6134 hsa-miR-615-3p hsa-miR-615-5p hsa-miR-616-3p hsa-miR-6165 hsa-miR-619-5p hsa-miR-625-5p hsa-miR-627-3p hsa-miR-629-5p hsa-miR-633 hsa-miR-637 hsa-miR-640 hsa-miR-642a-3p hsa-miR-642a-5p hsa-miR-642b-3p hsa-miR-645 hsa-miR-646 hsa-miR-648 hsa-miR-6499-3p hsa-miR-650
hsa-miR-6500-3p hsa-miR-6501-5p hsa-miR-6502-3p hsa-miR-6504-3p hsa-miR-6504-5p hsa-miR-6506-5p hsa-miR-6507-5p hsa-miR-6508-5p hsa-miR-6509-3p hsa-miR-6510-5p hsa-miR-6511a-5p hsa-miR-6512-3p hsa-miR-6513-3p hsa-miR-6513-5p hsa-miR-6514-3p hsa-miR-6515-3p hsa-miR-6515-5p hsa-miR-6516-3p hsa-miR-6516-5p hsa-miR-652-3p hsa-miR-653-5p hsa-miR-654-5p hsa-miR-657 hsa-miR-660-3p hsa-miR-661
hsa-miR-662 hsa-miR-663a hsa-miR-664a-3p hsa-miR-664b-3p hsa-miR-665 hsa-miR-670-3p hsa-miR-671-5p hsa-miR-6720-3p hsa-miR-6720-5p hsa-miR-6721-5p hsa-miR-6722-3p hsa-miR-6727-3p hsa-miR-6729-5p hsa-miR-6731-5p hsa-miR-6732-3p hsa-miR-6732-5p hsa-miR-6733-3p hsa-miR-6733-5p hsa-miR-6736-3p hsa-miR-6736-5p hsa-miR-6737-5p hsa-miR-6739-3p hsa-miR-6739-5p hsa-miR-6740-5p hsa-miR-6741-3p
hsa-miR-6741-5p hsa-miR-6742-3p hsa-miR-6742-5p hsa-miR-6744-3p hsa-miR-6745 hsa-miR-6746-5p hsa-miR-6747-3p hsa-miR-6748-5p hsa-miR-6749-3p hsa-miR-6751-5p hsa-miR-6752-3p hsa-miR-6752-5p hsa-miR-6753-5p hsa-miR-6754-3p hsa-miR-6754-5p hsa-miR-6755-5p hsa-miR-6756-3p hsa-miR-6756-5p hsa-miR-6758-5p hsa-miR-676-5p hsa-miR-6760-3p hsa-miR-6760-5p hsa-miR-6761-5p hsa-miR-6763-5p hsa-miR-6764-5p
hsa-miR-6765-5p hsa-miR-6766-5p hsa-miR-6768-3p hsa-miR-6768-5p hsa-miR-6769a-5p hsa-miR-6769b-5p hsa-miR-6770-3p hsa-miR-6770-5p hsa-miR-6771-5p hsa-miR-6775-3p hsa-miR-6776-5p hsa-miR-6777-3p hsa-miR-6777-5p hsa-miR-6778-3p hsa-miR-6779-5p hsa-miR-6780a-3p hsa-miR-6780a-5p hsa-miR-6781-3p hsa-miR-6783-5p hsa-miR-6785-5p hsa-miR-6786-5p hsa-miR-6787-3p hsa-miR-6788-5p hsa-miR-6790-3p hsa-miR-6791-3p
hsa-miR-6791-5p hsa-miR-6792-3p hsa-miR-6796-5p hsa-miR-6797-5p hsa-miR-6798-5p hsa-miR-6799-3p hsa-miR-6799-5p hsa-miR-6800-3p hsa-miR-6802-3p hsa-miR-6803-5p hsa-miR-6805-3p hsa-miR-6805-5p hsa-miR-6806-3p hsa-miR-6807-5p hsa-miR-6808-5p hsa-miR-6809-3p hsa-miR-6809-5p hsa-miR-6810-5p hsa-miR-6812-3p hsa-miR-6812-5p hsa-miR-6813-3p hsa-miR-6815-5p hsa-miR-6816-5p hsa-miR-6818-3p hsa-miR-6818-5p
hsa-miR-6819-3p hsa-miR-6819-5p hsa-miR-6820-3p hsa-miR-6821-3p hsa-miR-6821-5p hsa-miR-6823-5p hsa-miR-6825-5p hsa-miR-6827-3p hsa-miR-6828-5p hsa-miR-6829-3p hsa-miR-6829-5p hsa-miR-6831-3p hsa-miR-6831-5p hsa-miR-6832-3p hsa-miR-6832-5p hsa-miR-6833-3p hsa-miR-6836-3p hsa-miR-6837-3p hsa-miR-6837-5p hsa-miR-6838-5p hsa-miR-6839-3p hsa-miR-6840-3p hsa-miR-6842-3p hsa-miR-6842-5p hsa-miR-6843-3p
hsa-miR-6845-3p hsa-miR-6846-5p hsa-miR-6847-5p hsa-miR-6848-3p hsa-miR-6848-5p hsa-miR-6849-3p hsa-miR-6849-5p hsa-miR-6851-3p hsa-miR-6851-5p hsa-miR-6853-3p hsa-miR-6855-5p hsa-miR-6856-3p hsa-miR-6856-5p hsa-miR-6858-3p hsa-miR-6858-5p hsa-miR-6859-5p hsa-miR-6860 hsa-miR-6862-5p hsa-miR-6864-3p hsa-miR-6865-3p hsa-miR-6865-5p hsa-miR-6867-5p hsa-miR-6868-3p hsa-miR-6869-5p hsa-miR-6870-3p
hsa-miR-6870-5p hsa-miR-6871-5p hsa-miR-6873-3p hsa-miR-6875-3p hsa-miR-6876-5p hsa-miR-6877-3p hsa-miR-6878-3p hsa-miR-6878-5p hsa-miR-6879-5p hsa-miR-6880-5p hsa-miR-6881-3p hsa-miR-6883-3p hsa-miR-6883-5p hsa-miR-6884-3p hsa-miR-6884-5p hsa-miR-6886-3p hsa-miR-6886-5p hsa-miR-6887-3p hsa-miR-6888-3p hsa-miR-6888-5p hsa-miR-6889-5p hsa-miR-6890-3p hsa-miR-6891-3p hsa-miR-6891-5p hsa-miR-6892-3p
hsa-miR-6892-5p hsa-miR-6893-3p hsa-miR-6893-5p hsa-miR-6894-3p hsa-miR-6894-5p hsa-miR-6895-3p hsa-miR-7-5p hsa-miR-708-5p hsa-miR-7106-3p hsa-miR-7106-5p hsa-miR-7109-5p hsa-miR-7110-5p hsa-miR-7111-3p hsa-miR-7111-5p hsa-miR-7112-3p hsa-miR-7113-5p hsa-miR-7150 hsa-miR-7151-3p hsa-miR-7152-5p hsa-miR-7154-3p hsa-miR-7155-5p hsa-miR-7156-5p hsa-miR-7158-3p hsa-miR-7159-5p hsa-miR-7160-5p
hsa-miR-7161-5p hsa-miR-7162-3p hsa-miR-744-3p hsa-miR-744-5p hsa-miR-760 hsa-miR-761 hsa-miR-762 hsa-miR-764 hsa-miR-765 hsa-miR-766-3p hsa-miR-766-5p hsa-miR-769-3p hsa-miR-769-5p hsa-miR-7703 hsa-miR-7704 hsa-miR-7843-3p hsa-miR-7844-5p hsa-miR-7847-3p hsa-miR-7851-3p hsa-miR-7852-3p hsa-miR-7854-3p hsa-miR-7856-5p hsa-miR-7977 hsa-miR-8054 hsa-miR-8055
hsa-miR-8065 hsa-miR-8066 hsa-miR-8067 hsa-miR-8069 hsa-miR-8071 hsa-miR-8072 hsa-miR-8084 hsa-miR-8085 hsa-miR-8086 hsa-miR-8089 hsa-miR-8485 hsa-miR-873-5p hsa-miR-874-5p hsa-miR-876-5p hsa-miR-877-3p hsa-miR-885-5p hsa-miR-887-3p hsa-miR-887-5p hsa-miR-889-3p hsa-miR-891b hsa-miR-892b hsa-miR-892c-5p hsa-miR-9-5p hsa-miR-922 hsa-miR-92a-2-5p
hsa-miR-92a-3p hsa-miR-92b-3p hsa-miR-93-5p hsa-miR-934 hsa-miR-935 hsa-miR-939-3p hsa-miR-939-5p hsa-miR-940 hsa-miR-942-3p hsa-miR-942-5p hsa-miR-944 hsa-miR-9500 hsa-miR-96-5p hsa-miR-98-5p
